Organism: Homo sapiens
Source: Harmonizome dataset DisGeNET Gene-Disease Associations
Set type: disease
Association: gene-disease associations curated from genetic association studies
Measurement: genetic association by data aggregation from genome-wide association and other genetic association studies

Genes (23):
- ATP1A2 (ATPase Na+/K+ transporting subunit alpha 2)
- ATP1A4 (ATPase Na+/K+ transporting subunit alpha 4)
- CACNA1A (calcium voltage-gated channel subunit alpha1 A)
- CACNA1C (calcium voltage-gated channel subunit alpha1 C)
- CALCA (calcitonin related polypeptide alpha)
- COL4A1 (collagen type IV alpha 1 chain)
- COL4A2 (collagen type IV alpha 2 chain)
- CSAD (cysteine sulfinic acid decarboxylase)
- IL1A (interleukin 1 alpha)
- IL1B (interleukin 1 beta)
- IL1RN (interleukin 1 receptor antagonist)
- NOTCH3 (notch receptor 3)
- P2RX3 (purinergic receptor P2X 3)
- P2RX7 (purinergic receptor P2X 7)
- PANX1 (pannexin 1)
- PMM2 (phosphomannomutase 2)
- PNKD (PNKD metallo-beta-lactamase domain containing)
- PRRT2 (proline rich transmembrane protein 2)
- SCN1A (sodium voltage-gated channel alpha subunit 1)
- SLC2A1 (solute carrier family 2 member 1)
- SLC4A4 (solute carrier family 4 member 4)
- TGFBI (transforming growth factor beta induced)
- TNF (tumor necrosis factor)

Gene list: Familial Hemiplegic Migraine
A migraine with aura that is characterized by temporary numbness or weakness, often affecting one side of the body (hemiparesis). Additional features of an aura can include difficulty with speech, confusion, and drowsiness. (Human Disease Ontology, DOID_0060178)
Link: https://www.disgenet.org/browser/0/1/0/C0338484
